developmental process
Danio rerio, Gene Ontology annotations

A biological process whose specific outcome is the progression of an integrated living unit: an anatomical structure (which may be a subcellular structure, cell, tissue, or organ), or organism over time from an initial condition to a later condition.

Identifier: GO:0032502
Parent terms: is a biological_process
Child terms with annotated genes: developmental process involved in reproduction (140); anatomical structure morphogenesis (1632); developmental maturation (75); developmental induction (8); dedifferentiation (4); anatomical structure arrangement (6); developmental growth (207); anatomical structure formation involved in morphogenesis (531); anatomical structure development (3519); cellular developmental process (1711); maintenance of cell number (26)
Aspect: biological process
Further genes annotated only to more specific terms: 3592
Evidence codes: IBA biological aspect of ancestor; IDA direct assay; IEA electronic annotation

Genes annotated directly (1):
- colec11 (collectin subfamily member 11): involved in, IDA PMID:21258343

Genes annotated directly: involved in, IEA (66):
- acvr2aa (activin A receptor type 2Aa)
- acvr2ab (activin A receptor type 2Ab)
- acvr2bb (activin A receptor type 2Bb)
- bmp8a (bone morphogenetic protein 8a)
- cdc25d (cell division cycle 25 homolog d)
- epb41a (erythrocyte membrane protein band 4.1a)
- epb41b (erythrocyte membrane protein band 4.1b)
- epb41l2 (erythrocyte membrane protein band 4.1 like 2)
- epb41l3a (erythrocyte membrane protein band 4.1 like 3a)
- epb41l4a (erythrocyte membrane protein band 4.1 like 4A)
- epb41l4b (erythrocyte membrane protein band 4.1 like 4B)
- epb41l5 (erythrocyte membrane protein band 4.1 like 5)
- epx (eosinophil peroxidase)
- ezrb (ezrin b)
- farp1 (FERM, ARH/RhoGEF and pleckstrin domain protein 1)
- fermt1 (FERM domain containing kindlin 1)
- fermt2 (FERM domain containing kindlin 2)
- fermt3a (FERM domain containing kindlin 3a)
- fermt3b (FERM domain containing kindlin 3b)
- frmd3 (FERM domain containing 3)
- frmd4a (FERM domain containing 4A)
- frmd4ba (FERM domain containing 4Ba)
- frmd4bb (FERM domain containing 4Bb)
- frmd5a (FERM domain containing 5a)
- frmd5b (FERM domain containing 5b)
- frmd7 (FERM domain containing 7)
- frmd8 (FERM domain containing 8)
- frmpd1a (FERM and PDZ domain containing 1a)
- frmpd1b (FERM and PDZ domain containing 1b)
- frmpd2 (FERM and PDZ domain containing 2)
- frmpd3 (FERM and PDZ domain containing 3)
- frmpd4 (FERM and PDZ domain containing 4)
- hey1 (hes related family bHLH transcription factor with YRPW motif 1)
- hey2 (hes related family bHLH transcription factor with YRPW motif 2)
- heyl (hes related family bHLH transcription factor with YRPW motif like)
- jak1 (Janus kinase 1)
- jak3 (Janus kinase 3 (a protein tyrosine kinase, leukocyte))
- krit1 (KRIT1 ankyrin repeat containing)
- mast1a (microtubule associated serine/threonine kinase 1a)
- mast1b (microtubule associated serine/threonine kinase 1b)
- mast2 (microtubule associated serine/threonine kinase 2)
- msna (moesin a)
- msnb (moesin b)
- mylipa (myosin regulatory light chain interacting protein a)
- mylipb (myosin regulatory light chain interacting protein b)
- mynn (myoneurin)
- nell3 (NELL (neural EGFL like) family member 3)
- plekhh1 (pleckstrin homology, MyTH4 and FERM domain containing H1)
- plekhh2 (pleckstrin homology domain containing, family H (with MyTH4 domain) member 2)
- plekhh3 (pleckstrin homology, MyTH4 and FERM domain containing H3)
- ptk2ba (protein tyrosine kinase 2 beta, a)
- ptpn13 (protein tyrosine phosphatase non-receptor type 13)
- ptpn20 (protein tyrosine phosphatase non-receptor type 20)
- ptpn21 (protein tyrosine phosphatase non-receptor type 21)
- ptpn3 (protein tyrosine phosphatase non-receptor type 3)
- ptpn4a (protein tyrosine phosphatase non-receptor type 4a)
- ptpn4b (protein tyrosine phosphatase non-receptor type 4b)
- si:ch211-252f13.5 (si:ch211-252f13.5)
- si:dkey-178k16.1 (si:dkey-178k16.1)
- sox21a (SRY-box transcription factor 21a)
- sox21b (SRY-box transcription factor 21b)
- tln1 (talin 1)
- tln2a (talin 2a)
- tln2b (talin 2b)
- tyk2 (tyrosine kinase 2)
- zgc:172136 (zgc:172136)

Genes annotated directly: involved in, IBA (12):
- bhlha9 (basic helix-loop-helix family, member a9)
- comta (catechol-O-methyltransferase a)
- comtb (catechol-O-methyltransferase b)
- mkks (MKKS centrosomal shuttling protein)
- ptf1a (pancreas associated transcription factor 1a)
- scxa (scleraxis bHLH transcription factor a)
- scxb (scleraxis bHLH transcription factor b)
- si:ch211-246m6.4 (si:ch211-246m6.4)
- slc7a6os (solute carrier family 7 member 6 opposite strand)
- tcf21 (transcription factor 21)
- tcf23 (transcription factor 23)
- tomt (transmembrane O-methyltransferase)
